htr1b
Homo sapiens, Harmonizome dataset GeneRIF Biological Term Annotations

5-hydroxytryptamine (serotonin) receptor 1B, G protein-coupled. The neurotransmitter serotonin (5-hydroxytryptamine; 5-HT) exerts a wide variety of physiologic functions through a multiplicity of receptors and may be involved in human neuropsychiatric disorders such as anxiety, depression, or migraine. These receptors consist of several main groups subdivided into several distinct subtypes on the basis of their pharmacologic characteristics, coupling to intracellular second messengers, and distribution within the nervous system (Zifa and Fillion, 1992 [PubMed 1359584]). The serotonergic receptors belong to the multigene family of receptors coupled to guanine nucleotide-binding proteins.[supplied by OMIM, Oct 2009] (NCBI Entrez Gene Database, 3351)

Set type: biological term
Association: gene-biological term associations from literature-supported statements describing functions of genes
Measurement: association by literature curation

Genes (5):
HTR1A, HTR1B, HTR2C, OPRM1, TPH1
